Eoglaucomys fimbriatus: curated Gene Ontology annotations
Source: UniProt-GOA
Evidence codes: ISS sequence or structural similarity

mitochondrial inner membrane (cellular component, GO:0005743)
- MT-CYB (Cytochrome b): located in, ISS
